umbilical cord
Homo sapiens, Harmonizome dataset TISSUES Text-mining Tissue Protein Expression Evidence Scores

A cord arising from the navel that connects the fetus with the placenta. (BRENDA Tissue and Enzyme Source Ontology, BTO_0001415)

Set type: tissue
Association: protein-tissue associations from automated text-mining of biomedical literature
Measurement: association by text-mining

Genes (1510):
ELAVL3, ICAM1, SELE, VCAM1, CD34, VWF, NOS3, TNF, KNG1, F3, FN1, IL1B, VEGFA, FGF2, EDN1, CDH5, SERPINH1, HBA1, HBA2, ALB, INS, THY1, CD44, AFP, IL6,
EOLA2, F8, PLAT, PGF, KDR, IGF1, PLG, COL18A1, FLT1, CXCL8, LEP, CD79A, SOD2, NANOG, IL1A, THBD, FGR, ATR, AKT1, POMC, ANXA5, SERPINE1, SELP, NOTCH1, ACE,
MCAM, AOC2, MANEA, CCL2, ESAM, IGFBP1, SRPX2, FGF1, F2, IGFBP3, NPPA, CSH1, PAPPA, CSH2, ANG, GLS2, CSF2, CASP3, LRRC28, CRP, SOX2, TFPI, GPX1, MMP2, SLC27A3,
OCLN, AOC3, BDKRB1, MMP9, ITGA4, GPX4, ALPL, CADM1, ITGAM, ALPG, LGALS1, ALPP, GPX5, PTGIR, JUN, FTH1, ADM, FTL, ITGB3, PTGIS, C5AR1, CAT, HLA-C, TGFB1, TBXA2R,
NFKBIA, CAV1, HMOX1, CD55, HOXB2, IDO1, SERPINC1, SERPINA6, PLAU, SEBOX, EDN3, ANGPT1, DECR1, OLR1, PTGS2, ITGA2B, NES, SELL, SLC7A2, TNNT2, TIMP1, PDGFB, THPO, CXCL12, RUNX2,
TF, HOXB4, GAPDH, F2R, VAT1, ITGAL, TSPO, IGF2, SLC29A1, BDKRB2, F9, TNNI3, HIF1A, MBTPS1, CD4, ACTG1, KLF2, LNPEP, TMED4, PLA2G1B, BGLAP, HLA-G, CD40, SLC7A1, PPIH,
FLNB, PSMC6, SULT2A1, IL4, PPARG, ENG, CD36, HSD11B2, HNRNPAB, ACTB, MMP1, TGFBRAP1, TP53, TERT, FASTKD2, CRH, RUNX1, PROCR, OR6B2, GLB1, CDK5RAP3, CD59, PROS1, REN, PIGF,
LRRC4, CD86, CSDE1, EDNRA, TIE1, MGAM, IL3, ANGPT2, HEMGN, RPS24, TLR4, SERPINA12, SEPHS1, PTH, DNAH8, COPS6, MMP8, CXCL10, SHBG, BAX, DCN, PNMA1, TIMP2, MAPK3, ICAM2,
CX3CL1, SCARB1, SRC, APOB, ITGA5, SCARB2, GUCY2C, LPA, PCF11, TAC1, NPR1, PRDX2, EDN2, F5, PRDX1, BDNF, PF4, TJP1, LBR, NRP2, ENO2, IFNG, HGF, CFAP74, S100B,
TCN2, CD40LG, IL1RN, F7, GOT2, SIKE1, BGN, CXCR4, ENO1, DBT, PTER, SERPINB2, PCLAF, PTHLH, STK24, APOA1, ANPEP, NRP1, IGFBP7, CD19, PDE9A, MAPK8, NOS2, AFTPH, VCAN,
LAMTOR2, TAGLN, TBXAS1, PTGS1, PPP2R3C, THSD7A, PDGFA, COL8A1, NT5E, CCND1, CD46, P2RY2, GCG, DDX46, MPO, GPD1, CEP43, HNF4G, MTHFR, ABCF1, IL17F, FGD5, MME, CD80, SMTN,
PPIP5K1, CD38, RASGRP2, PLA2G12B, SOX17, IGFBP2, AP4M1, SERPIND1, P4HB, PHF5A, CTSA, RHOC, UNC5B, MAPK14, SSPN, PLXNA1, KCNJ13, PEX10, PROM1, AGER, ACVRL1, SOX9, AOPEP, RNASEH2A, ECE1,
FLAD1, PSMA7, FLT3, POU2F3, HLA-E, ETS1, CST3, PYM1, ITGA2, GOT1, MARK3, ANXA2, MTMR11, TRAF2, CASP8, ID1, CX3CR1, CD33, EIF2AK3, BTNL9, CD58, PROC, ITGB2, PRG3, ITGA3,
COL8A2, PRL, URI1, UTS2, IGHJ6, FUT4, NUS1, PTAFR, CIITA, ESR1, TMEM70, GNA14, MOAP1, PHLDA2, SMAD2, NACA, NAMPT, HBG2, CFB, LPGAT1, EVC, GHRL, EGR1, SLC29A2, CALCA,
NCAM1, SRY, ZNF175, RRS1, HJURP, DNTT, SERPINF2, MARS2, CDK4, CDC42, VWCE, HRG, HLA-A, KRT19, NEURL1, STAT3, ERMAP, NPY, CCL5, SST, NOX4, CXCL1, CD9, EMG1, RAC3,
IFNA1, RAC1, ELANE, BIRC5, STAT1, CHST7, PIK3CG, SLC2A1, CALCRL, F13A1, CASP9, SDC4, ACAN, PSG5, ECE2, PCNA, MAP2K1, SEPTIN2, LGALS13, CDH1, F10, JAG1, ABL2, ADAMTS13, HDAC5,
TNFRSF1A, BMP2, MICA, SOD3, FGFR1, C7, DNAJA4, KLKB1, BMI1, OR4F29, FOS, CYGB, SMARCAD1, GJA1, PNN, THBS1, MMP3, PDGFC, TFRC, GGT1, DHPS, DNM2, GFAP, PTN, TMEM53,
BNIP3L, COL4A3, CMA1, P2RX1, EGFL7, CACNA1B, PRTN3, FASLG, CLDN5, ERAP1, ACE2, MTBP, OR10R2, FUT7, JAK2, HLA-B, ATP5PF, SIRT1, FABP4, ITGB4, HSD11B1, HSP90B1, IGHV1-69, PLCB2, MAB21L1,
SLC35C1, PPP3R2, STK26, NGFR, BORA, ACHE, KRT36, SLC2A2, ENTPD2, SAMD4A, PARM1, LYVE1, P2RY6, CDH13, RAC2, HMGA2, RIPK4, TUBA1A, DDAH2, SPP1, PZP, CXCR1, BCL2L1, MAP2, AMT,
MAEA, GJA4, KITLG, METAP2, SEPTIN5, CDKN1A, NTN4, AAMP, COL4A2, CCL3, NFKBIB, POU2F1, DNM1, HSP90AA1, GCH1, TLR2, CDK2, PRCP, MTOR, APOE, CXCR2, BCL2, IL10, SELPLG, ACTG2,
HMGB1, IL2, TFPI2, TNFRSF1B, IKBKB, RELA, VASP, HRAS, RAB34, RASIP1, NFKBIE, CCN2, PFN1, ITGB1BP1, SOCS3, PXN, CREG1, TNFSF15, TCIM, PSMC3, SNN, GPER1, CR1, MMP14, GOPC,
CD93, CENPA, TMED10, VCL, DDOST, CHORDC1, CHRM3, TNFSF10, ETHE1, CXCL5, F12, NR3C2, RPS6KB1, IL13, HNRNPH1, ATIC, CREB1, RAPGEF3, CNDP2, PARP1, CD83, CD7, DDAH1, CCR5, DNAJA1,
OSM, MET, SRGN, DLL4, PPARA, EPOR, VEGFC, EPO, S1PR1, RRM1, TESK1, CYBA, ITGAV, SLC27A6, ICAM3, ATP2B1, CCL13, KLRC3, PDE4C, HMGCR, ROBO4, SP1, CCR3, NFE2L2, CEACAM3,
HSPD1, NBPF8, CEACAM8, FGF5, TXNIP, ADAMTS1, RETN, FUT6, ITGB1, HOXD9, RASGEF1C, HBEGF, ESM1, PLEC, REL, FGFRL1, GATA2, ST8SIA2, APOH, LDLR, CD63, SPHK1, BIRC2, PTGDS, C1QBP,
SERPINE2, PDE1B, SPRY1, LAMP1, CYSLTR2, CAST, ESR2, HOXA9, LGALS9, NBAS, IL5, PDE4A, METAP1, NR1I2, TYMP, FGF4, PLA2G4A, LAIR1, AGTR1, LIPG, PTGER3, SPRY4, MIR146A, CYP2C8, CEACAM1,
TP53BP1, COX5A, SLC7A3, CD226, CXCL16, TRAPPC10, ABCG1, KRT1, PLPP1, PPARD, HSPA4, YRDC, F2RL1, ITGA1, PRF1, EGFR, TSPAN17, ILK, ANGPT4, BECN1, KLF4, KNDC1, PTPN11, CCN1, COL12A1,
NUP98, FUT1, COX17, TXN, CCL20, KL, MYLK, DPP4, MAP4, CMAHP, ZC3H12A, GSTA1, CBS, HDAC9, TLR3, GSTA4, PKN3, ATF3, SERF1A, SERF1B, ANGPTL4, STX2, CAVIN1, ELP2, RBMS1,
IFNB1, GALC, ARHGEF2, STK11, MMP7, PPP2R2A, RHD, GPC1, IGHV3-30, TXNDC17, SPTA1, ROBO1, GSTA3, RTN4R, EFNB2, TRIM22, GSTA2, CCR2, MAPK12, CD47, CTSG, CD5, IL33, IFI16, SYMPK,
DDX21, CYP1A1, FOXP3, CCR8, EFNA1, NAGLU, CD177, ST8SIA6, CA4, ASS1, CRIM1, CALM3, CALM2, CALM1, ZHX2, RPL7A, MAGED1, XIAP, ADAM10, BSG, DDX5, ADAM15, NR3C1, STX1A, RHCE,
ADAM17, TGFB2, RHOB, HDAC7, RB1, PDZD4, SERPINA5, AHR, STC1, PI3, SERPINB1, ABCA6, PCDH1, APLNR, PTPN3, TFCP2, PDE3B, CNMD, FOXO1, TMSB4X, CD151, HPSE, NACA3P, ANGPTL5, UCP2,
ERN1, NUCLEOLIN, G6PD, CDK6, RENBP, HBE1, NOX1, CXCL3, C1S, NPPC, TSPAN15, RNASE4, TSPAN14, DLL1, CCL23, ATG13, ATF4, GPC4, PRDX4, ZNF83, IRS1, WTAP, CYP1B1, GYPA, AKR1B1,
PTEN, KLRC1, LOX, CSHL1, CHST2, IL15, KCNN4, PRDX5, TYRO3, CCNB1, MADD, KLRD1, PTPRD, PTPN12, PAX4, KRIT1, LAIR2, SDC2, NFAT5, KLRB1, SCN2A, ANXA7, SNX24, ROCK2, MT2A,
PLCL1, GBP1, SEC63, ARHGAP35, HECA, FAU, PRKD1, ZNF85, ZMYND8, CD69, PTK2, MIR221, ITGBL1, BRMS1, SOX18, LRPAP1, IL27RA, SLC7A7, BMPR1B, BRMS1L, FLT3LG, DKK2, LTA, OPHN1, S100A13,
AKAP12, LPAR2, PLA2G10, ETV4, CRK, LGALS14, IL2RG, RYK, XCL1, MAP1LC3B2, RAB18, CYSLTR1, SRSF4, TUBE1, CD27, IFI6, SAMD11, NUDT6, SLC7A6, GCHFR, OR10A4, FLT4, SLC25A16, DOHH, NOSTRIN,
COL11A2, RBFOX3, PGK1, ADIPOR1, RCAN1, AZU1, RPSA, CCS, EML1, ACKR3, SUSD6, CDH2, MAN1C1, CASK, B3GAT1, ATF6, SERPINA7, FCER1A, CDC42EP1, NFKB2, FGFR2, SAA4, NCKAP5, EEIG1, SERPINA4,
ZC3H12C, DDIT3, CCR7, NOTCH4, MFGE8, C1QC, NGF, H2AX, PLCB4, STK25, DIABLO, IL7, FCN2, MPL, UBTF, CCL16, SEMA5A, DLK1, CD68, CTNNB1, ZCCHC10, RMC1, CCN3, RNASE2, IL7R,
WDR20, HLA-DQB3, GP1BA, SLC7A4, IRF1, DNPEP, STRC, STRCP1, GLO1, HRH1, EVPL, MEOX2, PTPRB, DCTN2, GDF15, BMX, SMPD3, KLK1, COL11A2P1, ANTXR1, BIRC3, IMP3, ENHO, HADHA, DUSP4,
BEND3, ABO, RIPK3, ARF3, RAMP1, JUP, TGIF1, TSC22D3, ANLN, TRAF1, GSTM1, CDC27, LAMA4, MAP4K4, LGR5, RPA1, EPHB4, MALL, TSPAN33, RAMP2, IRF6, FER, ZNF444, FXYD5, PLCG1,
LOXL1, CALR, SNAP91, SMAD5, ENOX1, TNFRSF6B, PTK2B, CD109, HBB, ARHGEF15, COBL, RAD9B, CD164, CYP1A2, C1QB, MIR21, SERPINF1, FANCL, NKIRAS1, STX1B, TAP1, CSF3, KAT5, CTTN, GATA3,
NOG, FPR2, CARD17P, NBPF10, F11R, PPIG, ATG5, PAK1, PRPF19, HOXA10, TEK, ABCE1, PHACTR1, RND3, PCDH8, AIFM1, COL4A1, RELB, PHB2, CD1E, HADHB, WNT2, CTSB, CTNND1, DUSP16,
GIPR, HPR, AGPAT2, GZMB, LAMA5, MIF, ADA, CCN5, VASH1, MDK, ID3, HP, IL33R, GDF2, DDA1, SIRT6, BMPR1A, TGM2, FADD, CCR4, IL11, CTLA4, PRKCA, CFL1, GRB2,
SHMT2, ATP2C2, TNFSF4, CCN6, PKN1, NEU3, CACNA1H, PLA2G2A, HAMP, MIR210, MAN1A2, NCR1, CDCA8, OGT, PPM1B, PDE3A, IL2RA, BTN2A1, HLA-DRB4, DUSP5, KCNG2, H1-3, AGO2, MMP10, STAB1,
CCR1, HLA-DRB1, ATP5MK, UGCG, EPHA2, TRIB3, NOTO, CCR6, FARSB, PML, RECK, FBLN7, CP, MAP2K4, GIPC1, IL32, TNXB, TRPC1, NAAA, MAP1LC3B, IRAK1, OR10K1, CSK, MAPK11, CSN3,
STOX1, KLRK1, SELENOS, COG2, TPM1, CD207, ZNF146, ZNF71, B2M, SEPTIN11, IRX6, MYD88, CDKN1B, TGFBR2, BMPR2, GSTT4, TFAM, GSTT1, EEA1, KIR3DL2, GCLM, MS4A2, CHST4, KCTD13, MMP19,
THRAP3, LAG3, SET, IGF1R, CLC, ANXA8, HOXA13, PKM, HOXC9, RET, AGTR2, KLF1, NFE2, RHEBL1, GPHRB, ITM2B, TAL1, PDE4D, CLEC11A, INSR, PROX1, CLDN7, FARS2, EIF4EBP1, FCGR1A,
ARHGEF12, RAB30, TNXA, ZNF580, IL6R, TNFRSF18, TIRAP, PTPA, KLRC2, GDF5, H4C3, H4C2, H4C1, H4C6, H4C5, H4C4, H4C12, H4C11, H4C9, H4C8, H4C15, H4C14, TRADD, EPHB2, PTS,
H4C13, H4C16, EXTL3, ARSH, ITGB8, TLR9, PPP6C, HBZ, SLC7A11, ABCD2, TMBIM4, MAPK7, CD1C, LTBR, ADORA2B, ITGB6, HEY2, ANGPTL2, FZD5, TBX21, PKLR, IRX3, MCEMP1, IGKC, KCNJ8,
KIR3DL1, EPX, MBL2, PDGFRB, TTR, MIXL1, EPDR1, ARRDC1, SPG7, SULT1E1, CCL4, FGF7, ADAT1, HBD, MCM8, HSPA1A, CTDSPL2, PEG10, RPTOR, TG, RAG2, CCL17, PLAGL1, AKAP10, HLA-DQB1,
CYP17A1, RAG1, CALHM2, FCN1, ADCY2, HOXD13, PEG3, PPBP, HLA-DRB5, UTRN, SARDH, CD1A, SLCO4A1, ORMDL2, LTF, GNG10, UBR5, EMCN, MYH11, TRAC, PI16, TLR8, KIR2DL1, NDUFV1-DT, IGHV4-39,
TNFSF9, ACBD6, IL3RA, CCND3, SLCO1C1, WBP1L, TCOF1, PLEKHN1, CXCR5, DNMT3B, SNRNP200, NFATC2, COL13A1, FCER2, NSG2, AURKAIP1, PDXK, OSTC, SNRPN, ITPR3, TPH1, ABCD4, PRR16, SCG5, HLA-DPA1,
CDS2, FAT1, STAT4, NOCT, MKRN2, CD24, PTPRC, SLC16A4, TLR7, GSR, ORMDL1, IL9R, RNASET2, ITPR1, MASP2, RPS4Y1, TRAPPC9, P2RY11, PPAN-P2RY11, TNFAIP2, KEL, GATA4, CHD1L, SLC16A3, TLR5,
TRIM13, IL16, IGF2BP1, ABL1, CXCR3, CD276, SLC8A1, PAX5, KRT18, TPSAB1, NCOA1, ETV6, CDKN2A, AK7, CCL4L1, FBXO44, ITGA11, GAD2, PXDN, BCL11A, ADGRF1, BCR, ACKR5, GAST, MKKS,
FOXG1, NLN, KIR2DL2, HES4, CD48, AGO3, TPSB2, OSBPL5, CASP5, DNASE1L3, NKX1-1, GIMAP1, MIR184, CCL22, SH2D1A, MRC1, WEE1, TRH, RBP4, FOSL2, MT1B, PAX2, UGT1A6, DFFB, COMT,
EEF1A1P6, CFP, ATG4C, PUM3, PLA2G12A, TSPY3, TSPY10, SLC27A4, GPI, HSF4, ADRA1B, NDUFS2, CCNA2, LRRC38, CSF3R, MLLT3, DCT, DAPK2, TEF, APP, NPPB, PRKCG, SLC52A2, HES2, WNT10B,
LTC4S, RPP21, PSMD4, BMP4, ABCB1, CD3G, SGCE, ZFPM1, ADAT3, ABCG2, CSF2RA, PTGFR, TRIM37, KIF1B, RORA, CCL3L1, NNAT, PON1, MT1H, ANGPTL3, SOCS2, AHRR, EIF3A, RICTOR, FZD1,
STMN1, KRT83, APOA2, CCL4L2, ZC3HC1, FOXJ2, TLR1, CD160, CCL19, ARHGAP45, LDB1, KMT2B, SEM1, MORC1, ORMDL3, MEIS1, SRRM1, SPTB, IGHA2, IKZF3, SHC2, SAA1, HLA-DMA, CABIN1, PRPF18,
VSTM1, PIGT, BRS3, INSM2, HPRT1, LIN52, TSLP, GALT, IDS, H3-7, PDE5A, IGLV7-43, SEMA3F, ZPBP2, UGT1A1, H3-3B, H3-3A, HLA-DRB3, CDC42BPA, EEF1A1, GSTP1, ARHGEF16, RNF112, THBS2, GC,
CSN1S1, ATF2, SLC45A2, RARA, AVPR1A, GBA1, GYPC, B3GALT4, SLCO1B1, RAB8A, CES1, MTARC1, GSTT2, BEST3, OAT, HBQ1, MAOA, IGLV2-14, SFTPC, BLVRA, EBF1, TMEM176A, UHMK1, ZMYM3, UROS,
MYO1G, GSTT2B, TRIM8, HSD17B11, ESD, MT1M, DSP, TCN1, LARS1, CRHBP, CLEC4C, AAAS, PTGER4, SPARC, LILRA1, ETV3, EGLN3, MBP, HFE, BIRC7, CRISPLD2, LPCAT2, SYK, LAP3, IL4I1,
AS3MT, LST1, RARRES2, IRF7, AADACL3, PODXL, BPI, SALL4, ICAM4, PRRX1, PRG4, FCGR2B, IGLL5, CCL8, TRPM7, DDIT4, CXADR, JAKMIP1, PELO, JAK3, CXCR6, EPB42, AIRE, MIR145, EPHA7,
GNL3, FUT9, CAMKV, PIM2, HAT1, HHAT, ABRA, L3MBTL1, LINC00207, RBSN
